Organism: Homo sapiens
Source: DoRothEA, low-confidence levels D and E
Confidence scale: A (highest, curated) to E (lowest, predicted from motifs or co-expression)

Confidence E, negative mode of regulation (465):
CDK13, BRAT1, NHLRC3, DMTF1, ARGLU1, GOLGA1, C2orf68, USPL1, NEK3, ZNF461, MRRF, ZNF431, OVGP1, AGAP6, ABCD4, IST1, MAU2, PHF11, ALG13, PIP4P1, C1orf174, CCNL2, EXOC1, CNTD1, ZNF133,
DCAF8, CDC16, ZCCHC8, GTF2IRD2B, NPEPL1, ZNF7, TFAP2E, SENP6, DHX58, CNTRL, MST1, EIF3I, ING5, CHKB, GOLGA6L4, N4BP2L2, ATG12, IFT122, KIZ, NR2C1, ZNF76, ZNF264, C15orf40, ZNF577, TSC1,
HCG27, PIAS2, MRPL38, ZNF419, ATAD5, NKTR, WBP1, TAF11, ZNF512, DDB2, ZNF765, TBC1D3B, DDX17, ZNF621, GSAP, SRSF5, ZNF439, C19orf18, ZNF546, ZNF84, TEPSIN, ZNF335, NPIPA1, ZNF283, SLC35E2B,
HPS4, ZNF875, STRADA, PRKRIP1, ODF2L, ETAA1, DDX47, COX19, RC3H1, HINFP, CRYGS, ZNF169, RPAIN, MSANTD2, ORC2, PNISR, ZNF600, FYRD1, ATXN3, ALDOA, IRAK4, TP53INP1, ANAPC2, ZNF662, SAXO4,
CEP57, VPS36, WDR45, ADPGK, GOLGA8B, WDR11, KPNA5, LEMD2, FAM76B, TAF1C, CATSPERH, RBM5, MTMR3, CCDC17, MITD1, FAM76A, YPEL3, POMT1, GPHRB, METTL3, ANKRA2, ZNF211, ATG14, CRIPAK, CREBZF,
SPG7, GTF2IRD2, ZBED5, RFX3, UNC5CL, SLC25A14, BIVM, NEIL1, YJU2B, SEC61A2, ZNF160, METTL17, MMS19, TYW5, ZNF226, USP48, CORO7, ZNF284, SS18L1, UPF3A, SPSB3, NR2C2, ECHDC2, PDE6C, MTRF1,
DDX39B, GRIPAP1, CLK1, VAMP4, CDK5RAP1, C8orf76, C1orf52, PRP4K, AGO4, RBM33, EZH1, GOLGA8A, LSM8, CDK5RAP3, WDR91, ZNF354B, ERMARD, DNAAF1, MXD3, MTF2, RASA2, ANGEL2, PAN3, KIN, STAT2,
CHMP4A, GOLGA8N, RNF146, NBPF12, ZDHHC6, FANCL, CCNE2, GIGYF1, PNN, ZNF684, CCDC146, TIAL1, ZNF43, MDM4, ZKSCAN8, EGFL8, AKAP8L, NEMP1, ZNF175, EIF2B5, HNRNPH1, MSL3, AGK, TRAPPC2, SEC31B,
AGAP4, MRE11, HNRNPA1L2, CLEC4A, ZNF254, FMR1, RAPGEF6, ITIH2, TTC14, ABHD18, ZNF721, RBM39, GATAD1, ZRANB2, ORMDL1, ZNF791, TMEM178A, CAPRIN2, GORAB, CLEC2D, WRAP73, ATG2B, UHRF2, PIGG, CCNT2,
C8orf44, ERCC3, STX16, CCDC180, VCPKMT, ANKRD49, ZNF675, DCP2, CYP2R1, ZNF83, TNRC6A, KLHDC1, ALKBH6, EXOSC10, ZNF182, ZNF18, CRBN, CNPY2, LUC7L, KHDC4, U2AF1, MBD4, SYCP2L, TPH1, MYLK4,
DPH7, FAM111A, ZNF655, ZNF383, RBAK, NPIPB3, PCGF3, ZMYM6, CEP95, DMAP1, OSGEP, NUP43, DORIP1, UBN2, CENATAC, ZNF141, N4BP2L1, ZNF652, IKZF5, GTF2H4, CRTC2, ZNF75D, TNFRSF14, INTS6L, ZNF700,
DCUN1D2, ZFC3H1, COMMD3, TTC32, FAM229A, RNF170, PEX1, MFN1, ABCA5, DONSON, LMBR1L, CCDC174, WDFY2, PSME3IP1, IFT20, EFHC1, PPWD1, NPIPB5, MAPK8IP3, DOP1A, ZNF33A, EDRF1, CCT7, ZNF212, SETDB1,
POLG2, EGLN2, TRIM13, ZNF540, ZNF266, PSMB6, S100PBP, ZNF506, NSMCE4A, TEN1-CDK3, ZNF343, LUC7L2, SPATA7, ZNF606, ZNF850, NFE2L3, THOC1, MED23, MTERF2, LPXN, LTO1, CCDC39, RWDD3, ALG10B, ZNF566,
TTC31, ZNF814, ZNF234, TUT1, ZNF251, TRAPPC6B, CENPT, CASP2, MKNK1, HARS2, NPIPB4, MBTD1, ANAPC4, EXOSC8, TTC13, ZC3H6, ARHGEF7, CRAMP1, KANSL3, COA5, FBXW7, CFLAR, USF1, LRIG2, CEP43,
ZGRF1, ZNF225, SECISBP2, NPHP3, STIMATE-MUSTN1, MFSD8, SETD4, TBP, ANKRD36B, USP45, BCLAF3, FNBP4, PIDD1, WDR33, GNRH1, ZNF605, ZKSCAN1, PARP12, ANKZF1, PSMB5, TPCN1, TRMT10B, ZNF529, ANKRD10, CCDC14,
CCDC93, TIA1, CCDC66, TENT4A, SFSWAP, PRPF39, SRSF11, FAM193B, LETMD1, ZNF26, AHSA2P, ZNF302, IKBKB, PARP6, NAA16, THUMPD2, UBAP1L, GCNA, BDH2, RNASE4, MSS51, TENT2, ZNF345, PJVK, POLI,
WDR75, RCOR3, LRRC39, SNX14, RBM26, PCBP1, VN1R1, HSPBAP1, USP49, CCT5, ZNF333, TRIM73, IQCC, CLK4, ARL6IP4, ANKHD1-EIF4EBP3, CWF19L1, GPS2, SEPSECS, CLK2, ZNF638, ZNF100, ZSCAN26, SF3B1, ARMCX4,
MDM2, ERCC5, TRIM52, GARIN1A, TAFAZZIN, C2orf92, HAUS3, MTCP1, TRMU, PIGL, ZNF451, TTC17, PDE8A, ZMYM2, SLC35A1, TRNAU1AP, SYCP2, WDR37, XRCC3, SFI1, TMEM41B, LUC7L3, AMY2B, PHF12, CXorf38,
U2SURP, C12orf76, SLC25A27, TRA2A, YWHAE, ZNF596, PAXBP1, BRWD1, SPPL2B, MRNIP, ZNF736, NBPF11, CEP295, ZNF432, POU6F1

Confidence E, positive mode of regulation (1):
VDR

Transcription factor: ZNF224 (zinc finger protein 224)
